Organism: Mus musculus
Source: miEAA, miRTarBase mature

microRNAs (1):
mmu-miR-99a-5p

microRNA set: Smarca5
